# GMEB2 (glucocorticoid modulatory element binding protein 2)

Organism: Homo sapiens
Source: ChEA3 tissue library, other lower GI
Content: genes co-expressed with the factor in samples of this tissue

Co-expressed genes (300):
PLXNB2, TSNARE1, REPIN1, PFN1, MUS81, WIZ, CEP170B, U2AF2, TBC1D9B, EIF4G1, ZER1, CNOT12, SDF4, FLII, NADK, PLEC, DVL1, IQCE, SETD1A, PCNX3, CSNK1G2, ATG2A, PTBP1, SBF1, KHSRP,
TMEM259, TRAF7, SREBF1, P4HB, SEPTIN9, DNM2, STK11, DAP, PHRF1, ATF4, SREBF2, ARF1, KCTD5, PFKL, MLLT1, CABIN1, SCAP, TMEM94, ALDOA, PRRC2A, KIF1C, INPP5E, SEC16A, WDR1, INTS1,
CIC, ABHD17A, TLE5, CLPTM1, STRN4, POFUT2, UBA1, HDGF, FBRS, PXN, MAPKAPK2, GATAD2A, INPPL1, KMT5A, TNRC18, DVL3, HCFC1, EIF4H, MARK2, SH3BP5L, AKAP8L, ANAPC2, ZNF687, ATN1, AKT1,
CPSF1, MICALL1, SRC, RAB11FIP3, SMG5, UPF1, LAMB2, BAG6, MAP7D1, VASP, GAK, STK25, TAOK2, PPARD, ADD1, RAPGEF1, AP5Z1, ZC3H7B, SH2B2, UBE2O, ZFAND3, FHIP2B, DNAJC5, RNPEP, SOX13,
EEF2, CALM3, DHX16, DOT1L, MLXIP, MINK1, TUBGCP6, ALKBH5, TCIRG1, SUPT6H, PKM, SNRNP70, NUCB1, EIF3B, PPP6R2, DAB2IP, ULK1, PPP4C, MAVS, LRP10, TRIM8, ARHGEF1, HNRNPL, ABCA2, GRK2,
LEMD2, AGRN, MEGF8, FZR1, ARAP1, ABL1, MIB2, BCAR1, NHSL3, CTDSP1, MOGS, ENGASE, AKAP17A, STAT6, COPG1, ATXN2L, CAPN15, PPP6R1, BCL9L, NCOR2, SF3A1, PPP1R12C, RP11-958N24.1, TRAPPC14, PARP10,
DHX38, CHMP1A, FURIN, ANXA11, GTPBP1, PKD1, DAZAP1, PLXNA1, USP19, ACAP3, NOTCH1, ILRUN, POM121, SESN2, DGKZ, TRIP10, USP20, RBM15B, FBRSL1, RNF10, WDR6, YKT6, LAMP1, MTA1, RAVER1,
CHTF8, LLGL1, SZRD1, RAI1, CAMKK2, MGRN1, HNRNPUL1, GRID2IP, KIAA2013, ZC3H4, JUP, SAMD1, CTB-50L17.10, NADSYN1, TMEM250, H6PD, WRNIP1, PAQR6, RER1, MGAT4B, MAU2, GNB1, ARHGEF18, ACTG1, DGCR2,
EXOC7, DAG1, LRCH4, LASP1, PPP2R5D, NCLN, EIF2AK1, PHF1, TOM1L2, NOP53, SUPT5H, MAN2C1, MED15, MT-CO1, SETD1B, MAPK8IP3, MADD, CTSD, AGPAT3, MIDN, PNPLA2, SH3GL1, RUSF1, TRIM28, SKI,
NDST1, ATF6B, CTTN, MAN2B1, SLC25A23, QARS, CDC42BPB, OGFR, PYGO2, KLC2, IRAK1, TSPAN17, SCRIB, ZNF777, EPN1, ZNF512B, CLCN7, ARF3, MAST2, UBN1, FASN, TOR4A, MTSS2, TNPO2, ARFGAP1,
GALNS, MYO18A, ANO8, CHD3, AGPAT1, PKP3, CHMP4B, MBD6, TTC7A, ZBTB22, DMPK, MAP3K11, PGGHG, KLHDC3, ACADVL, KMT2D, MEF2D, SURF4, ANKRD52, KMT2B, ZDHHC8, CDK9, CSK, MTCH1, PRRC2B,
QSOX1, PKD1P1, USF2, TFE3, PIEZO1, FTH1, ATG4B, TMUB1, MYO9B, MAP2K2, NFE2L1, ERGIC1, MFN2, PDXK, COL6A1, ECE1, DNAJC11, GANAB, RP11-45M22.4, PSKH1, ACTR1B, BCL7B, MAP4, USP22, LARP1
